Organism: Mus musculus
Source: miEAA, GO Annotations indirect mature

microRNAs (14):
mmu-miR-19b-3p mmu-miR-466f-3p mmu-miR-3090-3p mmu-miR-301b-3p mmu-miR-467f mmu-miR-345-3p mmu-miR-466i-3p mmu-miR-1941-5p mmu-miR-201-5p mmu-miR-329-3p mmu-miR-29a-3p mmu-miR-124-3p mmu-miR-362-3p mmu-miR-223-3p

microRNA set: plasma lipoprotein particle clearance (GO:0034381)
